Allantois, Gastruloids
Mus musculus, singleCellBase

Papers: Single-cell and spatial transcriptomics reveal somitogenesis in gastruloids
Tissue: Gastruloids

Markers, PMID 32076263 (4):
- Bmp7 (bone morphogenetic protein 7)
- Tbx4 (T-box 4)
- Hoxa11 (homeobox A11)
- Ass1 (argininosuccinate synthetase 1)
